Organism: Homo sapiens
Source: MSigDB 2026.2.Hs, Human Phenotype Ontology

Members (7):
CFI, FOXN1, IGHG2, IGKC, IRAK4, LYST, MYD88

Gene list: HP_RECURRENT_STREPTOCOCCAL_INFECTIONS
Recurrent streptococcal infections. Increased susceptibility to streptococcal infections as manifested by recurrent episodes of streptococcal infections. []
Exact source: HP:0020096
